# polkadots

Organism: Sus scrofa
Source: Gene Ontology annotations
Aspect: cellular component
Evidence codes: IEA electronic annotation

A punctate, filamentous structure composed of Bcl10 that appears in the cytoplasm of T-cells shortly after T-cell receptor stimulation. Polkadots stands for Punctate Oligomeric Killing and Activating DOmains Transducing Signals.

Genes annotated directly (1):
- MALT1 (MALT1 paracaspase): part of, IEA

Identifier: GO:0002096
Parent terms: is a protein-containing complex; part of cytoplasm
